# CAMK2N2

Organism: Homo sapiens
Source: miEAA, miRTarBase mature

microRNAs (11):
- hsa-miR-20a-5p
- hsa-miR-3621
- hsa-miR-17-5p
- hsa-miR-20b-5p
- hsa-miR-106b-5p
- hsa-miR-4497
- hsa-miR-519d-3p
- hsa-miR-23b-5p
- hsa-miR-937-3p
- hsa-miR-23a-5p
- hsa-miR-93-5p
